regulation of muscle organ development
Homo sapiens, Harmonizome dataset GO Biological Process Annotations 2025

Any process that modulates the frequency, rate or extent of muscle development. (Gene Ontology, GO_0048634)

Link: http://amigo.geneontology.org/amigo/term/GO:0048634
Set type: biological process
Association: gene-biological process associations from curated gene annotations
Measurement: association by literature curation

Genes (7):
- NEUROG1 (neurogenin 1)
- SFMBT1 (Scm like with four mbt domains 1)
- CENPF (centromere protein F)
- TGFB1 (transforming growth factor beta 1)
- TIFAB (TIFA inhibitor)
- DCANP1 (dendritic cell associated nuclear protein 1)
- MTPN (myotrophin)
